Phenotype: abnormal developmental rate
Species: Drosophila melanogaster
Database: FlyBase phenotype annotations (phenotypic class, or the anatomical structure affected)
Description: Phenotype that is a change in any kind of rate (e.g. speed, frequency) of any developmental process (GO:0032502) taking place prior to mature adulthood (defined as adult stage A3), compared to wild-type. Note, developmental processes include stages in development of the whole animal (e.g. larval development) as well as specific sub-processes, such as dorsal closure.
Identifier: FBcv:0000450
Synonyms: developmental rate defective
Parent terms: is a phenotype
Child terms with annotated genes: Minute (57)
Aspect: phenotypic class

Genes whose perturbation gives this phenotype (426):
- Prosalpha2: Prosα2<SuDTS> PMID:16648584
- CG3999: Gldc<MI14290-TG4.0> (nutrition conditional) PMID:38416643
- Parp1 (Poly-(ADP-ribose) polymerase 1): Parp1<CH1> PMID:12183365
- Hn: Hn<TKO.GS00942> PMID:38416643
- Rab39: Rab39<CRISPR> (P-stage, cold sensitive) PMID:33666175
- pzg: pzg<66> (larval stage) PMID:21385730
- RpL15 (Ribosomal protein L15): RpL15<unspecified> PMID:11293800
- Clamp: Clamp<2> (larval stage) PMID:27995349
- PIG-B: PIG-B<13> PMID:38261271
- Mp (Multiplexin): Mp<ΔN4-11> PMID:19469789; Mp<ΔC12-25> PMID:19469789
- Tsc1: Tsc1<Q87X> PMID:19546244
- Uhg1: Uhg1<1> (recessive) PMID:25888729
- lov: lov<47> (larval stage) PMID:23620738
- RabX4: RabX4<CRISPR> PMID:33666175
- CG6287: Phgdh<MI06828-TG4.0> PMID:38416643
- DCAF12: DCAF12<B332> PMID:30670470; DCAF12<Δ51> PMID:30670470
- dome: dome<G0217> PMID:23972987
- PolrMT: PolrMT<del> (larval stage) PMID:35449456
- ppan: ppan<Ebox> PMID:35472319
- Treh: Treh<s1> PMID:32679096; Treh<MI05512> PMID:32679096; Treh<cs1> PMID:32679096
- lncRNA:Irar: lncRNA:Irar<EY09209> (larval stage, calorie restriction conditional) PMID:34923706
- ohgt (ohgata): ohgt<Ex2> (larval stage) PMID:27702999
- Ipk2: Ipk2<20B> PMID:26647185; Ipk2<40B> PMID:26647185
- Nepl15: Nepl15<ko67> PMID:33483521; Nepl15<ko88> PMID:33483521
- rictor: rictor<Δ42> PMID:17462592
- wcy: wcy<A> PMID:26812014
- ecd: ecd<1> (heat sensitive) PMID:6427061; ecd<l(3)23> PMID:15128659; ecd<2> PMID:15128659; 1 more
- Slik: Slik<1> PMID:15371338; Slik<KG04837> (recessive) PMID:14624240
- RpLP1: RpLP1<beo> (dominant) PMID:11732091
- RabX6: RabX6<Gal4-KO> (cold sensitive) PMID:33666175
- didum: didum<Q1052st> (recessive) PMID:16126191; didum<unspecified> PMID:17517962
- sturkopf: sturkopf<35.7> (larval stage, nutrition conditional) PMID:30917324
- pros: pros<V1> PMID:12605454
- Sirt6: Sirt6<bck-L1> (larval stage) PMID:35233942
- hfp: hfp<EP3058> (recessive) PMID:14993190
- Sod1: Sod1<X-39> PMID:10381207
- M(3)96C: M(3)96C<2> (dominant) PMID:805750
- CycC: CycC<Y5> PMID:26222308
- Marf (Mitochondrial assembly regulatory factor): Marf<KO.mCherry> PMID:29898954
- babo: babo<9> (somatic clone) PMID:16437159; babo<32> (larval stage) PMID:9887103; babo<CΔ1> PMID:38913612
- mldr: mldr<C> PMID:27131785; mldr<B> PMID:27131785
- PheRS-m: PheRS-m<KO> (larval stage, recessive) PMID:34878141; PheRS-m<C19X> (dominant) PMID:36205831; PheRS-m<D127Y> (codominant) PMID:36205831
- Ctr1A (Copper transporter 1A): Ctr1A<25> (larval stage) PMID:19856191
- Gp93: Gp93<unspecified> (recessive, third instar larval stage) PMID:20044986
- Ddx1: Ddx1<AX> (pharate adult stage P15(ii)) PMID:26433063
- RpL38: RpL38<2b1> (dominant) PMID:15520262; RpL38<2b2> (dominant) PMID:15520262; RpL38<45-72> (dominant) PMID:15520262
- pcm: pcm<15> (third instar larval stage) PMID:26656493; pcm<14> PMID:25836675; pcm<14> (larval stage) PMID:27630034
- tRNA:Ser-TGA-1-1: tRNA:Ser-TGA-1-1<UGG.G26A> (larval stage) PMID:35143655; tRNA:Ser-TGA-1-1<UGG.G26A> (P-stage) PMID:35143655
- Top2 (Topoisomerase 2): Top2<c05388> PMID:21304601; Top2<f05145> PMID:21304601
- p38b: p38b<156A> PMID:21076039
- PIP4K: PIP4K<29> (larval stage) PMID:23530222; PIP4K<29> (larval stage, nutrition conditional) PMID:31091438
- Tis11: Tis11<G1183> PMID:25342740
- Recs1: Recs1<MI08483> (pupal stage) PMID:34767445
- CenG1A: CenG1A<KO.w+> (second instar larval stage) PMID:24845618
- gcm: gcm<ΔP1> PMID:11783993
- lgs: lgs<2-8> PMID:28296634; lgs<1-5> PMID:28296634
- RpL30 (Ribosomal protein L30): RpL30<k13302> (larval stage) PMID:10225996; RpL30<k13307> (larval stage) PMID:10225996; RpL30<k00308> (larval stage) PMID:10225996
- synr: synr<MI09290> PMID:36727601
- RYBP: RYBP<KG08683> (larval stage) PMID:18562658
- M(2)39F: M(2)39F<1> (dominant) PMID:805750
- ft: ft<4> (recessive) PMID:10842062; ft<k07918> (recessive) PMID:10842062
- CG5003: CG5003<DP01070> (embryonic stage, parental effect) PMID:32690584; CG5003<f02616> (embryonic stage, parental effect) PMID:32690584
- tko: tko<25t> (male) PMID:11560901; tko<25t> (female) PMID:11560901; tko<25t> (conditional) PMID:31076384; 5 more
- Shmt: Shmt<CR00108> PMID:38416643
- sesB: sesB<1> PMID:22851652; sesB<1> PMID:24812436
- Alh: Alh<RV95> (recessive) PMID:11165485
- mol: mol<e02670> (embryonic stage) PMID:20567495; mol<e02670> (embryonic stage, germline clone) PMID:20567495; mol<e02670> (first instar larval stage, germline clone) PMID:20567495; 1 more
- myo: myo<Δ1> (prepupal stage, recessive) PMID:21685919; myo<Δ1> (recessive, third instar larval stage) PMID:21685919
- Gem3: Gem3<rL562> (larval stage) PMID:18923150
- CG7857 (uncharacterized protein): Otud6<C183A> PMID:39127721
- Orct2: Orct2<R161> (pupal stage) PMID:16774996; Orct2<R161> (larval stage) PMID:16774996
- Drice: Drice<Δ1> (partially, pupal stage) PMID:16887831
- ACOX1: Acox1<CR00998-TG4.1> PMID:32169171; Acox1<ywg> PMID:32169171
- whd: whd<165> (chemical conditional) PMID:25387828; whd<896> (chemical conditional) PMID:25387828
- RpS18 (Ribosomal protein S18): RpS18<unspecified> PMID:31841522
- CG6638: Ivd<CR70183-KO-kG4> PMID:38416643
- Rab18: Rab18<CRISPR> (P-stage, heat sensitive) PMID:33666175
- bic: bic<Ebox> PMID:35472319
- Vsx1: Vsx1<A23> (larval stage) PMID:18723351
- Moe (Moesin): Moe<G0323> (recessive) PMID:15371338; Moe<NES> (male) PMID:33606336
- Ptth (Prothoracicotropic hormone): Ptth<Δ.R> PMID:39240259; Ptth<Delta> (larval stage, recessive, nutrition conditional) PMID:29467242; Ptth<120F2A> PMID:34469735; 3 more
- krz (kurtz): krz<S047819> (dorsal closure stage, germline clone, maternal effect) PMID:31325455
- Coq2: Coq2<152-2> PMID:21703546
- mi: mi<ΔEY22> PMID:19723762
- Gpdh1: Gpdh1<A10> PMID:35536221
- Mod(Prat:bw)2-3 (Mod(Prat:bw)2-3): Mod(Prat:bw)2-3<2-3> (dominant) PMID:12930749
- Smn: Smn<PL00733> (larval stage) PMID:18923150; Smn<E2> (larval stage) PMID:17353360
- SMC5: SMC5<P7E8> (maternal effect) PMID:27288507
- Cdk8: Cdk8<H2480> PMID:33053834; Cdk8<K185> PMID:26222308; Cdk8<K185> PMID:33053834
- Balat: Balat<P> (chemical conditional) PMID:25387828
- Eaat1: Eaat1<CR01303-TG4.0> PMID:38416643
- Mocs2B: Mocs2B<MI07531> PMID:38416643
- Tif-IA: Tif-IA<KG06857> (first instar larval stage) PMID:18086911
- Oatp74D: Oatp74D<2> (first instar larval stage) PMID:30293839; Oatp74D<1> (first instar larval stage) PMID:30293839
- Akt: Akt<3> (nutrition conditional) PMID:23853709; Akt<57> (recessive) PMID:25889856; Akt<87> (recessive) PMID:25889856; 1 more
- Ilp2: Ilp2<1> PMID:20195512
- Caf1-105: Caf1-105<36> PMID:23942516
- anox: Acbp-Ank<GS1189> (larval stage) PMID:21917925
- Su(H): Su(H)<S269D> PMID:33937259
- Fer2LCH: Fer2LCH<00035> (first instar larval stage) PMID:20628369; Fer2LCH<neo60> (first instar larval stage) PMID:20628369
- gt: gt<E6> PMID:4624778; gt<13z> PMID:4624778
- Glyp: Glyp<3-13> PMID:32679096
- Dsor1: Dsor1<F72S> PMID:36706752
- Acf: Acf<1> (recessive) PMID:14752009
- sbn: sbn<1> (non-rescuable maternal effect)
- Cdk1: Cdk1<E10> (larval stage) PMID:8223248; Cdk1<216P> (larval stage) PMID:8223248; Cdk1<B47> (larval stage) PMID:8223248; 5 more
- SCAP: SCAP<4> PMID:20176975
- chico: chico<1> (recessive) PMID:10399915; chico<1> PMID:26119340
- Grasp65: Grasp65<del> PMID:29017032
- mnb: mnb<1> PMID:7857639; mnb<3> PMID:7857639; mnb<2> PMID:7857639; 1 more
- Idh3b: Idh3b<2> (embryonic stage, maternal effect) PMID:28104670
- Trpml: Trpml<1> (pupal stage) PMID:22863314
- Rab40: Rab40<CRISPR> PMID:33666175
- Dark: Dark<1> PMID:16533943
- bel: bel<5> (recessive) PMID:15572142
- Ccdc56: Ccdc56<D6> (recessive) PMID:22610097; Ccdc56<D11> (recessive) PMID:22610097
- mt:ATPase6: mt:ATPase6<1> (pupal stage) PMID:21991365; mt:ATPase6<1> (larval stage) PMID:21991365
- RNaseMRP:RNA: RNaseMRP:RNA<EY08633> PMID:20855541
- Ras64B (Ras oncogene at 64B): Ras64B<17> PMID:32061885; Ras64B<3> PMID:32061885
- Ide: Ide<KO> (nutrition conditional) PMID:24430872
- path: path<KG06640> PMID:15843412
- Tango2: Tango2<G517> PMID:36502486
- Atg101 (Autophagy-related 101): Atg101<6h> PMID:30760524
- Rab32: Rab32<ltd-1> (larval stage, cold sensitive) PMID:33666175
- P5CDh1: P5cdh1<f04633> (recessive) PMID:21168532
- RpL12: RpL12<K3A> (semidominant) PMID:35981051
- Wr: Wr<1>
- aralar1: Aralar<MI07552-TG4.0> PMID:38416643
- Scsalpha1: Scsα1<GS16269> PMID:28017724; Scsα1<KO> (larval stage) PMID:28017724
- Cyp303a1: Cyp303a1<AS96> (late embryonic stage) PMID:31422152; Cyp303a1<ck1> (late embryonic stage) PMID:31422152
- step: step<unspecified> (larval stage) PMID:17167488; step<unspecified> (pupal stage) PMID:17167488
- CG30022: CG30022<CR70148-KO-kG4> PMID:38416643
- bwa: bwa<e02081> (larval stage) PMID:20112046
- spict: spict<mut> PMID:17220882
- enok: enok<1> (larval stage, recessive) PMID:11231125
- PolE1: PolE1<pl10R> (larval stage, recessive) PMID:17114940
- Sesn: Sesn<L431E> PMID:35859173
- Gs2: Gs2<MI14499-TG4.1> PMID:38416643
- pit: pit<10> PMID:9716523; pit<Ebox> PMID:35472319
- P5CS: P5cs<MI13272-TG4.0> PMID:38416643
- Lk6: Lk6<1> PMID:15649359
- Lam: Lam<14> PMID:15996653; Lam<9> PMID:15996653
- Syx7: Syx7<1> (somatic clone) PMID:16258546
- hyx: hyx<EY06898> (embryonic stage, recessive) PMID:20339377; hyx<EY06898> (larval stage, recessive) PMID:20339377
- Adck1: Adck1<del> (recessive, second instar larval stage) PMID:31125351
- Trpm: Trpm<28> (larval stage) PMID:20889130
- v: v<unspecified> (larval stage) PMID:26191458
- Prosbeta6: Prosβ6<1> PMID:16648584
- RpL27A: RpL27A<1> (dominant, larval stage)
- MTF-1: MTF-1<140-1R> PMID:15833915
- RpS3A: RpS3A<57g> (dominant) PMID:805750; RpS3A<a.hs> PMID:9393444; RpS3A<57g> PMID:10659782
- Galphas (G protein alpha subunit s): Gαs<B19> (recessive) PMID:11454767
- Zfrp8: Zfrp8<SM206> PMID:17522156
- Ddc: Ddc<k02104> PMID:16122730
- tsl: tsl<Δ> PMID:23959885; tsl<604> (larval stage) PMID:23094137; tsl<4> (larval stage) PMID:23094137
- CTCF: CTCF<GE24185> PMID:34311130; CTCF<C2> PMID:34311130; CTCF<C1> PMID:34311130
- SCCRO3: SCCRO3<J155> (larval stage) PMID:26792857
- CG1544: Oadh<CR00428-TG4.1> PMID:38416643
- Pngl: Pngl<PL> (recessive) PMID:29735526; Pngl<ex20> (larval stage) PMID:20479940
- schlank: schlank<G0349> (larval stage) PMID:19834458; schlank<G0061> (larval stage) PMID:19834458
- Pex12: Pex12<f01300> PMID:19933170
- rswl: rswl<07838> PMID:34199774; rswl<11-10> PMID:34199774; rswl<2-3> PMID:34199774
- Hmgcr: Hmgcr<04684> (cold sensitive) PMID:17264888
- MED1: MED1<Δ98> (larval stage, recessive) PMID:30670567; MED1<Δ9> (larval stage, recessive) PMID:30670567
- Sin3A: Sin3A<k09715> PMID:9491068
- Pex10: Pex10<10> PMID:19933170; Pex10<7> PMID:19933170
- Sec6: Sec6<20> (larval stage, recessive) PMID:15897260; Sec6<125> (larval stage, recessive) PMID:15897260; Sec6<175> (larval stage, recessive) PMID:15897260
- Pdp1: Pdp1<P205> (recessive) PMID:16313897; Pdp1<P205> (recessive) PMID:12581523; Pdp1<qq> PMID:16313897
- Torsin: Torsin<KO78> (third instar larval stage) PMID:27453503
- Akh: Akh<AP> PMID:26275422
- CG31751: Hykk<CR00854-TG4.2> PMID:38416643
- Itpr: Itpr<1664GAL4> (recessive) PMID:11333238; Itpr<90B.0> (recessive) PMID:11333238; Itpr<05616> (recessive) PMID:11333238
- bonsai: bonsai<k08322> PMID:14651932
- hgo: Hgd<CR02282-TG4.0> PMID:38416643
- tor: tor<unspecified> (recessive) PMID:19965758; tor<rv66> (recessive) PMID:23959885; tor<11D> (dominant, heat sensitive) PMID:19965758
- Sxl: Sxl<fLS>
- puc: puc<A251.1F3> (embryonic stage) PMID:16079158
- RpS5a: RpS5a<1> (dominant) PMID:805750; RpS5a<2> (dominant) PMID:805750
- garz: garz<Δ137> PMID:22302994
- nopo: nopo<5-SZ-3004> (maternal effect) PMID:24553286
- Hr4: Hr4<1> (third instar larval stage) PMID:15935763; Hr4<1> (prepupal stage) PMID:15935763; Hr4<1> PMID:21980261
- p120ctn: p120ctn<308> PMID:16207756
- Echs1: Echs1<CR00484-TG4.1> PMID:38416643
- cv-c: cv-c<M62> PMID:15843408; cv-c<7> PMID:15843408
- Ctns (Cystinosin): Ctns<KO> (larval stage) PMID:35175796
- park: park<25> PMID:25963948; park<c00062> PMID:25963948
- inaE: inaE<Exc.90.1> PMID:33912677
- Nop60B: Nop60B<1> (recessive) PMID:10087258
- Aos1: Aos1<c06048> PMID:22745316; Aos1<N2> (wandering third instar larval stage) PMID:22745316; Aos1<N1> (wandering third instar larval stage) PMID:22745316
- sta: sta<2> (larval stage) PMID:10022917
- Ptp52F: Ptp52F<8.10.3> (dominant, prepupal stage) PMID:24550005; Ptp52F<18.3> (dominant, prepupal stage) PMID:24550005
- M(3)65F: M(3)65F<1> (dominant) PMID:805750
- glob1: glob1<KG06649> PMID:26426154
- sle: sle<057> (recessive) PMID:15848394; sle<256> (recessive) PMID:15848394
- Atg17: Atg17<MI01469> (larval stage) PMID:23819996
- Cyp18a1: Cyp18a1<null644> (third instar larval stage) PMID:20932968; Cyp18a1<null644> (P-stage) PMID:20932968
- M(2)58F: M(2)58F<2> PMID:17246916; M(2)58F<1> (dominant) PMID:805750; M(2)58F<1> (dominant, larval stage)
- Pld: Pld<null> (maternal effect) PMID:17156430
- AkhR (Adipokinetic hormone receptor): AkhR<1> PMID:26275422
- pont: pont<5.1> (somatic clone) PMID:16087886
- lin-28 (lin-28): lin-28<Δ1> (prepupal stage) PMID:29908237; lin-28<Δ1> (pupal stage) PMID:29908237
- SMC6: SMC6<Δ35> (maternal effect) PMID:27288507
- Lpin: Lpin<e00680> (recessive, wandering third instar larval stage) PMID:21300783
- b6-22: b6-22<b6-22> (second instar larval stage) PMID:19778508
- Egm: Egm<1> (larval stage) PMID:16434470; Egm<H> (larval stage) PMID:16434470; Egm<H> (pupal stage) PMID:16434470
- CCHa2: CCHa2<CR-1> (larval stage, nutrition conditional) PMID:35347148; CCHa2<SK3> PMID:26168160; CCHa2<SK1> PMID:26168160
- gpp: gpp<X> (larval stage) PMID:15371351
- msps: msps<P> (third instar larval stage) PMID:10477755
- sei: sei<HP21840> PMID:38224932; sei<trunc> (dominant) PMID:38224932
- BHD: BHD<null> (larval stage, recessive) PMID:23799055
- Ets97D (Ets at 97D): Ets97D<613> PMID:19910925
- Art1: Art1<50> (pupal stage, recessive) PMID:18468516
- tw: tw<1>
- Elp6: Elp6<05137> (third instar larval stage) PMID:22645656; Elp6<2> PMID:20473032
- clu: clu<169> PMID:23835532; clu<d08713> PMID:23342118; clu<d08713> PMID:26834020
- Cks85A: Cks85A<ex15> (larval stage) PMID:21827746
- Mmp1: Mmp1<Q112stop> (larval stage) PMID:12530966; Mmp1<W208stop> (larval stage) PMID:12530966
- CG12499: CG12499<Ebox> PMID:35472319
- Arc1: Arc1<esm18> PMID:34323271; Arc1<esm113> PMID:34323271; Arc1<E8> PMID:34323271
- corto: corto<420> (larval stage, recessive) PMID:9463384
- Hph: Hph<9> (larval stage, recessive) PMID:16179946
- rnh1 (ribonuclease H1): rnh1<1> PMID:11523794
- br: br<1> (second instar larval stage) PMID:19778508
- Argl: Argl<CR02434-TG4.1> PMID:38416643
- E-3c7: E-3c7<7> (dominant) PMID:15998720
- M(3)69E: M(3)69E<1> (dominant, larval stage); M(3)69E<5> (dominant) PMID:805750
- Kdm5: Kdm5<140> (larval stage) PMID:33596422; Kdm5<140> (larval stage, recessive) PMID:29764901; Kdm5<140> PMID:31862793
- rept: rept<35> (cell autonomous) PMID:16087886
- Dg: Dg<O55> PMID:25232965
- Srrm1: Srrm1<G18603> (larval stage) PMID:28801530
- Rpn10: Rpn10<Pw+> PMID:12584246
- M(3)80: M(3)80<1> (semidominant, heat sensitive) PMID:6795082
- RpS12: RpS12<G97D> PMID:31841522
- RpLP0-like: RpLP0-like<Ebox> PMID:35472319
- BckdhA: Bckdha<CR70145-TG4.2> PMID:38416643
- Cirl: Cirl<KO.attP.w-> (embryonic stage) PMID:33932333
- CG8093: vaha<del> PMID:38782979
- Poc1: Poc1<W45R> (embryonic stage, paternal effect) PMID:28094036
- tyn: tyn<1> (larval stage, recessive) PMID:30576352; tyn<2> (larval stage, recessive) PMID:30576352
- slgA: slgA<MI06463-TG4.0> PMID:38416643
- Dhc64C (Dynein heavy chain 64C): Dhc64C<S3372C> (embryonic stage, maternal effect) PMID:38949648
- Mccc2: Mccc2<CR00361-TG4.2> PMID:38416643
- dlg1: dlg1<7> (larval stage, recessive)
- maz: maz<4> (larval stage); maz<5> (larval stage); maz<3> (larval stage); 2 more
- Pcyt1: Pcyt1<16919> PMID:14536058
- twf (twinfilin): twf<EP3701> (larval stage) PMID:11724820
- Atg1: Atg1<Δ3D> (germline clone) PMID:21151027
- eIF3e: eIF3e<173-1> (first instar larval stage, recessive) PMID:18493598; eIF3e<10547> (first instar larval stage, recessive) PMID:18493598
- RpL5: RpL5<2d1> (dominant) PMID:15520262; RpL5<2d2> (dominant) PMID:15520262
- pie: pie<EB3> (recessive) PMID:14704172
- Vps35: Vps35<MH20> (pupal stage, somatic clone) PMID:30661800
- Ctps: Ctps<e01207> (larval stage) PMID:23459760; Ctps<d06966> (larval stage) PMID:23459760
- casp (caspar): casp<c04227> (maternal effect) PMID:39671304
- GLS: Gls<MI09647-TG4.0> PMID:38416643
- RpS3: RpS3<4>; RpS3<unspecified> PMID:31841522; RpS3<5>; 3 more
- Mitf: Mitf<129> PMID:38776620
- eIF4E1: eIF4E1<Scim-a> PMID:15649359; eIF4E1<S071513> PMID:11865045; eIF4E1<07238> PMID:11865045; 3 more
- Dis3 (Dis3): Dis3<2> (second instar larval stage) PMID:27029730; Dis3<1> (second instar larval stage) PMID:27029730; Dis3<5> (second instar larval stage) PMID:27029730; 3 more
- foxo: foxo<Δ94> PMID:21443682
- PI31: PI31<KO> (larval stage) PMID:21529711
- Parg: Parg<27.1> PMID:38892377
- DCP2: DCP2<tb> (recessive) PMID:32591349
- Xbp1: Xbp1<k13803> (recessive) PMID:17170705
- Fer1HCH: Fer1HCH<00451> (first instar larval stage) PMID:20628369
- ifc: ifc<KO> (larval stage) PMID:28507162
- Uhg4: Uhg4<208-ΔA> PMID:36451091; Uhg4<208-ΔF> PMID:36451091; Uhg4<208-ΔG> PMID:36451091
- scu: scu<D> PMID:27131785; scu<KO7> PMID:34199774; scu<A> PMID:27131785; 2 more
- Elp3: Elp3<Ex1> PMID:21288872
- Prosbeta2 (Proteasome beta2 subunit): Prosβ2<1> PMID:16648584
- mir-8: mir-8<Δ2> PMID:20005803
- fuss: fuss<Df(4)CORL> PMID:22874913
- EndoA: EndoA<10> (larval stage, recessive) PMID:11927550
- shi: shi<7> (heat sensitive) PMID:402297
- Vps25: Vps25<A3> (larval stage, somatic clone) PMID:16256743
- nej: nej<EP1149> (recessive) PMID:10774723; nej<EP1179> (recessive) PMID:10774723; nej<TA57> (recessive) PMID:10774723; 1 more
- bigmax: bigmax<1> PMID:23593032; bigmax<1> (conditional) PMID:23593032
- Mms19: Mms19<EY00797> PMID:29361561
- Dronc: Dronc<51> (larval stage) PMID:15922568; Dronc<30> (larval stage) PMID:15922568; Dronc<11> (larval stage) PMID:15922568; 1 more
- RpL36: RpL36<y74k24.1> PMID:8849891; RpL36<B46> PMID:8849891
- PAPLA1: PAPLA1<2> PMID:28422159; PAPLA1<1> PMID:28422159
- Paip1: Paip1<1> PMID:37543696
- tok: tok<Δ2-41> PMID:7813777
- Orai: Orai<EY09167> PMID:28131984
- Pex2 (Peroxin 2): Pex2<HP35039> PMID:19933170
- RpL19 (Ribosomal protein L19): RpL19<ex51> (dominant) PMID:8297785; RpL19<P> (dominant) PMID:8297785; RpL19<ex16> (dominant) PMID:8297785; 1 more
- eIF2α: eIF2α<G0272> PMID:22500638
- shop (shopper): shop<C15> PMID:38416643
- mtSSB: mtSSB<S004613> (larval stage) PMID:11294889
- ERp44: ERp44<f20> PMID:34031268
- mt:CoI: mt:CoI<R301S> (larval stage) PMID:18653897
- Hyls1: Hyls1<56> (paternal effect) PMID:32509774
- nom: nom<557> (second instar larval stage) PMID:29187506
- M(2)56F: M(2)56F<H> (dominant) PMID:29316439
- SAK: SAK<Ubi.GFP> PMID:18555779
- mTor: mTor<W1251R> (recessive) PMID:16219781; mTor<A948V> (recessive) PMID:16219781; mTor<E161K> (recessive) PMID:16219781; 4 more
- Polr1B: Polr1B<k16513> (first instar larval stage) PMID:15723055
- Upf2: Upf2<25G> (P-stage, male) PMID:24429422
- CAH2: CAH2<MI07079> (parental effect) PMID:32690584
- kdn: Cs1<PC64> PMID:16648587
- Bcat: Bcat<CR00316-TG4.0> PMID:38416643
- sgg: sgg<3> PMID:4631596; sgg<2> PMID:4631596; sgg<5> PMID:4631596
- CG1690: lut<1> (spermatogenesis) PMID:37882771
- Dbct: Dbct<CR70199-TG4.0> PMID:38416643
- lace: lace<k05305> PMID:20940226
- Esyt2: Esyt2<KO> PMID:32716137
- Nopp140: Nopp140<Δ> PMID:25384888
- asrij: asrij<9> PMID:23972987
- ome: ome<1> (larval stage) PMID:17119608
- Mics1: Mics1<UAS.ORF.GW.Tag:HA> (third instar larval stage) PMID:28589937
- RpS17: RpS17<2>; RpS17<4> PMID:31841522; RpS17<4> (dominant) PMID:805750
- Eip75B: Eip75B<Δ51> (larval stage, recessive) PMID:12194852
- Blimp-1: Blimp-1<hs.cAa> (prepupal stage, heat sensitive) PMID:17923694; Blimp-1<hs.Tag:FLAG> (prepupal stage, heat sensitive) PMID:27226323; Blimp-1<ΔPEST.hs.Tag:FLAG> (prepupal stage, heat sensitive) PMID:27226323; 2 more
- Max: Max<1> (recessive, third instar larval stage) PMID:19165923
- Hsp23: Hsp23<KO2> PMID:34562590; Hsp23<KO1> PMID:34562590
- up: up<101> PMID:121656
- CG8778: CG8778<CR70143-KO-kG4> PMID:38416643
- DENR: DENR<KO> PMID:25043021
- Top3alpha: Top3α<6> (larval stage) PMID:20308575; Top3α<54> (larval stage) PMID:20308575
- ftz-f1: ftz-f1<hs.PM> (prepupal stage, heat sensitive) PMID:27226323; ftz-f1<hs.PW> (heat sensitive) PMID:24468295
- AdamTS-A: AdamTS-A<rnwy1> PMID:28760813
- Brms1: Brms1<unspecified> (recessive) PMID:23707898
- prod: prod<k08810> (larval stage) PMID:9009204
- Ns3: Ns3<G0431> (male) PMID:23436180; Ns3<G0431> PMID:18628395; Ns3<G0431>
- Chchd3: Chchd3<D1> PMID:27317679
- upd1: upd1<YC43> PMID:23972987
- ddbt: ddbt<Z4344> (paternal effect) PMID:27029731
- mRpL55 (mitochondrial ribosomal protein L55): mRpL55<tmb13> PMID:15894314
- arg: Arg<MI04492-TG4.1> PMID:38416643
- Hmgcl: Hmgcl<TKO.GS00616> PMID:38416643
- Pif1: Pif1<167> (embryonic stage, maternal effect) PMID:31537623
- Stim: Stim<ko> PMID:28131984
- Ilp8: Ilp8<αTub84B.Tag:FLAG> PMID:26429885; Ilp8<αTub84B.Tag:FLAG> PMID:34099654; Ilp8<MI00727> PMID:22556250
- InR: InR<E19> (recessive) PMID:11292875; InR<05545> (third instar larval stage) PMID:22645656
- vito: vito<e03237> (recessive) PMID:21177347
- B52: B52<s2249> (larval stage) PMID:27725692
- Rab4: Rab4<Gal4-KO> PMID:33666175
- wcd: wcd<Ebox> PMID:35472319
- Clbn: Clbn<1Q> PMID:22964637
- CycG: CycG<HR7> (recessive) PMID:26274446; CycG<eoC> (recessive) PMID:26274446
- trol: trol<G0271> (larval stage) PMID:12203732; trol<8> (larval stage) PMID:28760813; trol<sd> (larval stage) PMID:28760813
- Gpat4 (Glycerol-3-phosphate acyltransferase 4): Gpat4<21> PMID:26408093; Gpat4<22> PMID:26408093
- Madm (MLF1-adaptor molecule): Madm<7L2> PMID:20149264; Madm<2D2> PMID:20149264; Madm<3G5> PMID:20149264; 4 more
- Trxr1: Trxr1<G0481> (recessive) PMID:11796729; Trxr1<G0477> (recessive) PMID:11796729
- M(2)53: M(2)53<1> (dominant) PMID:805750
- Chd1 (Chromodomain-helicase-DNA-binding protein 1): Chd1<5> PMID:18202396; Chd1<4> PMID:18202396
- TSG101: TSG101<2> (larval stage, somatic clone) PMID:16256744
- Past1: Past1<88-1> PMID:19174465; Past1<60-4> PMID:19174465; Past1<110-1> PMID:19174465; 1 more
- Tango11 (Transport and Golgi organization 11): Tango11<2>; Tango11<1>
- ras: ras<D32> PMID:3923338
- mahj: mahj<1> PMID:20644714
- Rbp4: Rbp4<LL06910> (spermatogenesis) PMID:37882771
- eIF4EHP: eIF4EHP<Δ> (recessive, second instar larval stage) PMID:26721418
- CG1640: Alat<CR00025> PMID:38416643
- Rab14: Rab14<CRISPR> (larval stage, cold sensitive) PMID:33666175
- pix: pix<3c3> (dominant) PMID:15998720; pix<3c2> (dominant) PMID:15998720; pix<3c2> (dominant) PMID:16291791
- Pex1: Pex1<s4868> (larval stage, recessive) PMID:21669930
- vvl: vvl<13> PMID:34479564; vvl<1> PMID:34479564; vvl<14> PMID:34479564
- Tps1: Tps1<k08903> PMID:25451929; Tps1<k08903> PMID:32679096
- Atf3: Atf3<76> (larval stage) PMID:22851689
- RpS21: RpS21<R12> PMID:10022917; RpS21<k16814> (dominant) PMID:10022917
- Pdk1: Pdk1<EP3091> (chemical conditional) PMID:25387828
- RecQ5: RecQ5<5> PMID:21203963
- Ino80 (INO80 complex subunit): Ino80<hs.PN> PMID:24468295
- Mhc: Mhc<K1728del> (larval stage, recessive) PMID:29946036
- Erk7: Erk7<1> PMID:33369866
- Orc1: Orc1<KO> PMID:18711130
- Urm1: Urm1<n123> PMID:26715182
- Hpd: Hpd<MI12465-TG4.0> PMID:38416643
- cn: cn<CR00701-TG4.0> PMID:38416643
- blw: blw<k04409> (larval stage) PMID:10225996
- Np (Notopleural): Np<1> (dominant) PMID:17246819
- msl-2 (male-specific lethal 2): msl-2<Hsp83.PK> (female) PMID:22554892; msl-2<Hsp83.PK> (female) PMID:11867536; msl-2<Hsp83.PK> (female) PMID:23209435; 1 more
- nclb: nclb<2> (larval stage) PMID:21752937
- jhamt: jhamt<2> PMID:25774983
- tn (thin): tn<1>
- Rab19: Rab19<Gal4-KO> (P-stage) PMID:33666175
- Sam-S: Sams<MI08698-TG4.1> PMID:38416643
- Myc: Myc<PL35> (recessive) PMID:16260605; Myc<PG45> (recessive) PMID:16260605; Myc<2> (nutrition conditional) PMID:26544867; 3 more
- Hibch: Hibch<CR70149-TG4.0> (nutrition conditional) PMID:38416643
- slbo (slow border cells): slbo<01310> PMID:23720044
- RpS24: RpS24<SH2053> PMID:35472319
- hppy: hppy<SH1261> (larval stage) PMID:20457147; hppy<EP-704> (recessive) PMID:21267071
- Dld: Dld<CR00450-TG4.0> PMID:38416643
- tRNA:iMet-CAT-1-3: tRNA:iMet-CAT-1-3<+tRa> PMID:22228302
- eIF4A: eIF4A<YE9> (dominant, larval stage) PMID:15972466
- osi: osi<100B> PMID:36266680; osi<CR00751-TG4.0> PMID:36266680
- sd (scalloped): sd<UCI> PMID:6788628
- wg: wg<KO.NRT-wg> (larval stage) PMID:24390349; wg<KO.FRT.NRT-wg.FRT.QF> (larval stage) PMID:24390349
- CSN5: CSN5<null> PMID:12223399
- fh: fh<200GAA> PMID:32744307; fh<1> PMID:27343351
- Rab9: Rab9<CRISPR> (cold sensitive) PMID:33666175
- KCNQ (KCNQ potassium channel): KCNQ<370> PMID:17360457; KCNQ<186> PMID:17360457
- Kr-h1 (Kruppel homolog 1): Kr-h1<7.1> (recessive) PMID:15031105
- tu(1)53: tu(1)53<1>
- Rheb: Rheb<AV4> PMID:12893813
- Eaat2: Eaat2<CR00503-TG4.2> PMID:38416643
- slm10A: slm10A<G102>; slm10A<E138>; slm10A<E148>; 8 more
- sfl: sfl<Δex2> PMID:32592682
- cype: cype<1R2.5> (dominant) PMID:11514451; cype<1R15.1> (dominant) PMID:11514451
- Toll-9: Toll-9<KO> PMID:21386906
- Ubr3: Ubr3<B> (somatic clone) PMID:27195754; Ubr3<A> (somatic clone) PMID:27195754
- Zdhhc8: Zdhhc8<KO1> (larval stage) PMID:30735487
- rk: rk<4> PMID:19118171
- RabX1: RabX1<Gal4-KO> PMID:33666175
- pHCl-2: pHCl-2<pTV-Cherry> (recessive) PMID:32269334
- mod: mod<L8> PMID:12834864
- Nup358: Nup358<A> (P-stage, recessive) PMID:34965423
- Csk: Csk<j1D8> PMID:15254235
- Sbds: Sbds<f01686> (larval stage) PMID:34413298
- CG15093: Hibadh<CR70186-KO-kG4> PMID:38416643
- CycE: CycE<JP> (larval stage) PMID:9691043
- Lgr3: Lgr3<ag1> (larval stage) PMID:26510564; Lgr3<ag8> (larval stage) PMID:26510564
- E2f1: E2f1<91> (larval stage) PMID:9271122; E2f1<07172> (larval stage) PMID:9271122
- CG1628: CG1628<CR01596-TG4.1> PMID:38416643
- Ret: Ret<LM1> (larval stage) PMID:29361562
- PolG1: PolG1<D263A> (dominant, maternal effect) PMID:26554610; PolG1<Y873C> (dominant) PMID:28430993
- Megf8: Megf8<Δ8> (larval stage) PMID:29884872; Megf8<Δ1> (larval stage) PMID:29884872
- srl: srl<KG08646> PMID:19910925
- Hr3: Hr3<EY10268> PMID:20463884; Hr3<EY05451> PMID:20463884
- ttm50: ttm50<Gp99> PMID:17435247
- RpS6: RpS6<WG1288> (dominant) PMID:22194697
- RecQ4: RecQ4<19> PMID:18755177; RecQ4<14> (recessive) PMID:19572017
- AMPKalpha: AMPKα<Δ39> (second instar larval stage) PMID:20478298; AMPKα<Δ39> (third instar larval stage) PMID:20478298
- eve: eve<hb8Δ> PMID:24786295
- bun: bun<GE12327> PMID:18226226
- Rab3: Rab3<rup> (larval stage, cold sensitive) PMID:33666175

Further genes annotated to more specific terms (30):
- ml (minute-like)
- M(2)92 (M(2)92)
- M(1)8F (Minute (1) 8F)
- M(2)31A (Minute (2) 31A)
- borr (borealin-related)
- M(1)15DEF (Minute (1) 15DEF)
- M(3)39b (M(3)39b)
- pan (pangolin)
- M(1)14E (M(1)14E)
- M(2)38k (M(2)38k)
- osp (outspread)
- RpL14 (Ribosomal protein L14)
- RpL13A (Ribosomal protein L13A)
- M(2)40c (Minute (2) 40c)
- RpS11 (Ribosomal protein S11)
- M(3)99B (Minute (3) 99B)
- M(2)105 (M(2)105)
- RpS26 (Ribosomal protein S26)
- RpS23 (Ribosomal protein S23)
- RpS10b (Ribosomal protein S10b)
- RpL9 (Ribosomal protein L9)
- M(3)96CF (Minute (3) 96CF)
- RpL31 (Ribosomal protein L31)
- RpS9 (Ribosomal protein S9)
- RpS13 (Ribosomal protein S13)
- M(2)126 (M(2)126)
- M(3)bb (Minute (3) bb)
- M(3)40l30 (M(3)40l30)
- RpS29 (Ribosomal protein S29)
- Dr (Drop)
